# acetyl-CoA biosynthetic process

Organism: Gallus gallus
Source: Gene Ontology annotations
Aspect: biological process
Evidence codes: IBA biological aspect of ancestor; IEA electronic annotation

The chemical reactions and pathways resulting in the formation of acetyl-CoA, a derivative of coenzyme A in which the sulfhydryl group is acetylated.

Genes annotated directly (7):
- ACSS2 (acyl-CoA synthetase short chain family member 2): involved in, IBA
- ACSS1B (acyl-CoA synthetase short chain family member 1B): involved in, IEA; IBA
- ACLY (ATP citrate lyase): involved in, IEA; IBA
- ACSS1A (acyl-CoA synthetase short chain family member 1A): involved in, IEA; IBA
- PPCS (phosphopantothenoylcysteine synthetase): involved in, IEA
- ACAT1 (acetyl-CoA acetyltransferase 1): involved in, IEA
- MLYCD (malonyl-CoA decarboxylase): involved in, IBA; IEA

Further genes annotated to more specific terms (5):
- PDHB (pyruvate dehydrogenase (lipoamide) beta)
- PDHA2 (pyruvate dehydrogenase (lipoamide) alpha 2)
- PDHX (pyruvate dehydrogenase complex component X)
- DLAT (dihydrolipoamide S-acetyltransferase)
- DLD (dihydrolipoamide dehydrogenase)

Identifier: GO:0006085
Synonyms: acetyl-CoA anabolism; acetyl-CoA biosynthesis; acetyl-CoA formation; acetyl-CoA synthesis
Parent terms: is a acetyl-CoA metabolic process; is a acyl-CoA biosynthetic process
Child terms with annotated genes: pyruvate decarboxylation to acetyl-CoA (5)
